Organism: Homo sapiens
Source: Harmonizome dataset NURSA Protein Complexes
Set type: protein complex
Association: protein-protein complex associations by identification of protein in complex recovered using IP-MS
Measurement: protein complex by immuno-precipitation followed by mass spectrometry

Genes (59):
CCT8, DDX39A, TUBB4B, CBR1, UBA52, HSPA6, FLNA, ASXL3, NUCLEOLIN, GPER1, PLEKHM1, HSPA1L, DLST, MATR3, DBT, ZFYVE19, RPL11, HDAC6, RPS8, XRCC6, CALM1, TUBB, TOP2A, TUBA1C, HNRNPK,
NUMA1, TMPO, IPO7, MYL12A, HSPA8, PRDX1, RPL7, TUBB2A, DDX17, HSPA5, LGALS3, LMNA, GTF2I, MTCL1, RFC2, H2BC10, TOP2B, LRCH1, UBQLN1, HSPA1B, HSPA2, MYH9, EEF1A2, ACTG2, TUBA3E,
TTN, HSPB1, VIM, DNAH14, RPS4X, HNRNPU, PCMT1, FHL3, DLAT

Set: BL5503 (HDAC6)
